Disease: Craniosynostosis and Dental Anomalies
Species: Homo sapiens
Database: Rat Genome Database disease ontology annotations
Identifier: DOID:9001911
Synonyms: craniosynostosis-dental anomalies; CRSDA; IL11RA-RELATED CONDITION; Kreiborg-Pakistani syndrome
Parent terms: is a craniosynostosis; is a Tooth Abnormalities
Evidence codes: IAGP association of genotype and phenotype

Genes annotated directly (1):
- IL11RA (interleukin 11 receptor subunit alpha): IAGP from ClinVar; IAGP from OMIM; IAGP from ClinVar PMID:21741611; 3 more
